Factor: KLF1 (KLF transcription factor 1)
Species: Homo sapiens
Database: ChIP-Atlas target genes
Method: ChIP-seq peaks within 1 kb of the transcription start site, averaged over public experiments; at most 1,000 genes are listed

Genes ranked by mean peak score (1000):
SARS1, FBXW5, C8G, PRKCI, DEDD2, PPOX, CALCOCO1, SNAP29, PI4KA, TIMM21, FBXO15, GET4, POFUT2, PSMF1, TUBB2A, USP32, ZBTB45, MRPL40, HIRA, IQCH, AAGAB, NME1-NME2, NME1, DPP9, CCDC97,
DCAF10, PEMT, ZER1, HM13, SSBP1, MRPL44, NDUFS7, NELFB, PLD6, CCAR2, KCTD5, NDUFS3, KBTBD4, TMEM222, TRIP4, SLC35E2A, MYL12B, STX16, TMEM101, ZNF408, ARHGAP1, ATG101, SLX9, LSG1, PFKFB4,
IPO4, MYO9B, HAUS8, B4GALT7, INO80B, TRUB2, COQ4, SDE2, SLC39A13, AURKAIP1, ZNF165, USPL1, HMGB1, UFD1, CDC45, PPP5D1P, CALM3, DOT1L, NUP107, GTF2H4, OGA, PRRG2, NOSIP, NFKBIL1, ATP6V1G2,
CCNT1, TOR1AIP1, CPPED1, ITGB3BP, EFCAB7, RPS7, MRPS31, CSTF2T, YJU2, POR, AVPI1, UBE2B, CDKL3, MTBP, MRPL13, DNMT1, POLG, HUS1, WDFY2, DPY19L4, DSTYK, TUT1, RPL37, REXO4, NUP54,
PARK7, CD55, SELENOW, MED23, INTS12, GSTCD, NOXA1, GOLGA3, DCP1A, ZNF219, MKRN2, ZDHHC6, VTI1A, FBXO33, TADA3, ARPC4-TTLL3, ARPC4, UBE3B, AP3S2, MAP1LC3C, ANKRD13A, TTC4, RBBP5, CNOT6, PPP1R13L,
POLR1G, PPIB, AKIRIN1, BLVRB, MTCH1, MRPL21, IGHMBP2, FOS, SNAP47, JMJD4, FAM53C, CDC25C, SLC35E2B, ALG10B, MYL12A, NOL8, CENPP, CSTB, CSNK1G2, PIK3R3, SEC13, TOP3B, BZW2, ANKMY2, COPS7B,
SF3B6, FAM228B, ATP9B, NDST2, NR6A1, DOHH, GEMIN7, TDP2, ACOT13, PTDSS1, MTERF3, GALNT10, FLCN, TCF3, CENPN, UFSP2, PKNOX1, ATF7-NPFF, ATF7, ERLIN2, LYNX1-SLURP2, LYNX1, ZFAND3, DRG2, ANKRD12,
LRPPRC, POLK, CERT1, PRKDC, MCM4, FUS, NDUFB3, HYCC2, SOD2, DMAP1, ZMPSTE24, ZNF335, PRMT2, YY1AP1, DAP3, NOCT, CDIPT, TMEM242, ISY1-RAB43, ISY1, ULK4, SLC33A1, MRPS18B, SYCE2, UQCRH,
LRRC41, RUVBL1, HMBS, TIGD5, EEF1D, RTTN, CENPE, ASMTL, PSMD9, HPD, AK7, RMC1, TAF15, FRA10AC1, PPIP5K2, GIN1, SIRAL2, TSPAN4, MORC3, TATDN1, NDUFB9, EIF1AD, BANF1, UBA52, GTF2H2C_2,
NR1H2, TARDBP, TEDC1, SLC39A3, WASF2, VPS52, RPS18, SELENOH, CDK19, DUS1L, SCAF1, PSIP1, NOP16, HIGD2A, HDAC2, RTF2, YIPF2, TIMM29, MOB3A, IZUMO4, EEFSEC, EIF2D, HYAL2, EIF3B, FRAT1,
ERI1, TMEM41A, CDON, PDXDC1, PMVK, AMD1, GTF2H2C, SUPT7L, SLC4A1AP, CDC27, OSBPL1A, SDHAF3, C18orf21, RPL27, NOLC1, EED, BCL6, RBM28, OXR1, RRP15, VPS13B, RPN2, MROH8, SLC44A1, NUF2,
EIF1, NAGK, PRR19, PHF5A, PAFAH1B3, ACO2, TNPO3, DGAT2, PNN, RFXANK, BORCS8, PPP1R11, TACC1, GNB2, UQCRC2, DST, HEXIM1, MLEC, PHF12, CDK5RAP1, C21orf91, PRMT1, PKIA, IFT52, POLR2L,
DDX5, GNAS, PAXIP1, MRPL1, GPR108, METTL9, TBC1D17, AKT1S1, CCNT2, EIF3F, LTN1, ZFP14, GTF2H2, LANCL2, ZSCAN22, DHDDS, TXNDC11, ASH1L, CFAP298-TCP10L, CFAP298, MARS2, SNRPB, MAP1LC3B2, PIP4K2B, PFKM,
PTOV1, TAF1B, NMNAT1, LZIC, PEX3, ADAT2, FITM2, WDR83OS, WDR83, UROS, BCCIP, STK35, PPM1L, SMG7, PRDM10, PTCD3, POLR1A, FEM1B, COPS4, PRDX2, POLR3B, RITA1, DDX54, SF3A3, TEFM,
OTUD7B, COMMD6, USP30, TIMM50, NR1H3, ACP2, NUDCD3, INO80C, SEC22B, MMUT, CENPQ, TRMT2A, SREK1IP1, RANBP1, CWC27, STX18, SENP1, POLI, CFAP410, DNAAF3, INTS5, CDCA7L, KRI1, TIMM9, KIAA0586,
YBEY, MCM3AP, GALK2, COPS2, DHX33, RHBDD3, EWSR1, LSM14B, MRPS34, EME2, RALY, BMS1, UTP18, MBTD1, KRR1, FRAT2, PIM1, SS18L1, DISP3, CD164, SH2B3, GRSF1, RNF103-CHMP3, RMND5A, COX16,
ZNF561, PSMA7, GCLM, MTHFD1, NSFL1C, PIGQ, SMARCA4, TSSC4, PUM3, ZNF805, SPATA1, GNG5, PRPF40A, ARL6IP6, RAB18, PPIL1, CEP164, PIH1D2, NKAPD1, ACOT7, UCHL3, UTP3, DNAJC28, TBC1D13, MTIF2,
TMEM260, AMZ2, HSPE1-MOB4, HSPE1, HSPD1, PTGES3, PHRF1, WHR1, DXO, TRAPPC3, PSMG3, TMEM68, TGS1, RRP1, THEM4, ATG16L2, SUGCT, MPLKIP, USP15, S100A2, WRAP53, MRPL16, DRAP1, C11orf68, SRXN1,
PARD6B, MTOR, ANK1, TST, MPST, KCNAB2, MTMR4, MAF1, EFCAB14, SLBP, ERMAP, MAN2C1, CEP63, ANAPC13, TATDN3, NSL1, WDR11, MTMR9, IFRD2, PCID2, CUL4A, UIMC1, H4C8, DIAPH1, BRF2,
WDR43, VPS13A, BNIP3L, NUP153, TP53, TCP11L2, ZBTB11, TACO1, MITD1, NSA2, GFM2, FOXN2, ATP8A1, ACSF3, JOSD2, BLOC1S6, AP2B1, CHCHD2, HSP90AA1, RMND5B, WDR24, CYCS, DYNC2I2, CHMP7, ERCC6L2,
STOML2, TRDMT1, CTCF, ACTN4, MTMR14, ODAD1, RBM42, ANKRD40, EXOSC4, ELMOD2, TBC1D30, GNS, TSPAN10, NPLOC4, MRPL39, ATP6V0C, ALDH4A1, ASAH1, ZNF581, C17orf75, AFF1, SLC24A1, INTS14, SMC3, RAB22A,
NDUFAF1, DBP, SRI, SCAND1, RPS20, HECA, ANAPC5, EPN1, FAM227B, DTWD1, CCNC, PKD1, H2BC11, H2AC11, SNAPC3, CPSF1, SLC25A53, TMEM278, MLH1, EPM2AIP1, MPHOSPH10, MCEE, CUL2, PHB2, STK32C,
LRRC27, ALG10, CPOX, KNTC1, GRPEL2, MRPL48, ITSN1, CRYZL1, TEAD1, BZW1, RAB11B, ZCCHC7, JUND, GTF3C3, PRR3, GNL1, KIF22, PUF60, C1orf159, DUT, TBL3, SS18, RAD54L2, SIRT2, NFKBIB,
RSRP1, HHIPL1, GET3, CCDC85C, ALKBH3, MRPL55, COQ8B, BRPF1, SLC25A40, SAR1B, MAP7D1, DBF4, IBA57, UBC, RNF139, NUP133, PTP4A2, ATXN1L, OXNAD1, FEM1A, DPH3, STXBP3, RBBP6, ZNF846, PPFIA3,
C19orf73, PINX1, MED18, TRABD, SYN1, CASP9, CLTC, ING4, BPHL, THRAP3, LATS1, WDR36, CHD1L, TBC1D19, IPPK, USP31, DDX1, NCOA3, MED26, KDM4B, ZNF558, GUK1, CARS2, TSLIG3B, VPS26C,
NDUFB1, JRK, CPSF2, ZNF461, C10orf88, TMEM52, SAMD1, NUDT16, FAM156A, RPL29, PAFAH2, TMEM128, SYNC, SS18L2, SEC22C, CCT5, ATPSCKMT, INKA2, DDX20, SETD5, C21orf58, RPS19, PPP2CA, ARAF, GSPT1,
GABPA, ATP5PF, RPL22, PSMD11, TAGLN2, TMEM94, MAN1B1, ZNF451, FKBP3, ZNF791, ZNF490, PRRC2B, SLC35A4, APBB3, RCAN1, VAC14, FBH1, AP3M2, ANKRD16, CALR, GTPBP3, PGAM1, ZMYM6, CHMP4B, NXT2,
CERS5, ESYT2, NOL12, TXN, DNAJB2, CDK4, PGLS, HDAC1, SNRPD3, GUCD1, SIGMAR1, GINS3, DNAJB12, LARP1, CLPTM1, TVP23B, PHKA2, PRKAB2, SERP1, EIF2A, MRPL24, PRDX1, CGGBP1, SMARCAL1, C3orf38,
VPS25, CDK16, C19orf33, CA5B, ZNF391, LUC7L2, AHCYL2, CCDC57, CLPB, SNRNP200, GARIN5A, EMC10, ZNF3, ATG5, PEF1, DLK2, ABCB10, ICE1, EDC4, SNX15, SKIC2, NELFE, RAB28, NRAS, CNIH1,
PPP3CB, ATG4D, NDUFAF6, STMP1, BCKDHB, NDFIP1, ACAD9, ILF3, MRPS18C, HELQ, DNAJC25-GNG10, DNAJC25, LIN54, IGSF8, HEMK1, SRSF2, MFSD11, UQCC6, DDT, CNOT10, FKBP5, PSD, TMBIM1, RAB10, CRIP2,
HNRNPA1L2, INAFM2, ABHD16A, BBS1, FMC1-LUC7L2, FMC1, SMG8, CXXC1, RBM3, USP36, ZNF596, VPS9D1, STK17A, SLC35B4, RAVER1, GATAD2A, PDCD6, MRPL58, ZBTB4, HBA1, POLE4, ZNF770, CTDP1, VEZF1, STK17B,
SBDS, SPACA9, AK8, FCHSD2, OPA3, CASC3, FSD1L, WASHC2C, CATSPERG, SIK1B, SIK1, TRIM37, MGRN1, SNX8, PICALM, MECR, MARCHF8, DDX49, COPE, CSTPP1, USE1, SEC31A, PRORP, PPP2R3C, MLST8,
HDAC8, PDCD6IP, DPAGT1, NUP214, TMED7-TICAM2, TMED7, RNF6, PPP2R5B, TYW1, FAM227A, CBY1, CREM, FBXW7, SIRT4, POLR2J3, CFAP77, XPNPEP3, ST13, RILP, EEF1A1, PAK4, PRSS27, PFDN4, APTX, RHEBL1,
EFEMP2, DNAJC13, HSPBP1, STAT3, PTTG1IP, HBS1L, DDTL, PDE4A, CNDP2, NDUFC2-KCTD14, NDUFC2, WWOX, EIF4A3, IFTAP, TMEM185B, CWC25, FBXO31, WASL, FBXL14, PIF1, PRRT1, PPT2, CAP1, PLEKHJ1, MED20,
BYSL, SCFD1, VDAC2, MRPL45, CACYBP, EXD1, DYRK1B, CHP1, BAG6, KLHL20, POLR2A, SYVN1, TYW1B, TIGD1, LAMTOR5, EIF4E2, RBX1, JPT2, TXNDC9, EIF5B, CFAP221, PIN1, SOCS1, CLUH, BTRC,
RSPH3, RECQL, GOLT1B, RAB11A, NOC4L, DDX51, NKAIN1, PPP6R1, LAS1L, MSH5, MICU1, POLR1B, CHAMP1, EEF1AKMT4-ECE2, EEF1AKMT4, ALG3, SSNA1, ANAPC2, BNIP3, MBTPS2, FBXW8, STARD3, KCTD9, CDCA2, PSMC4,
COPS7A, SERTAD3, ATG9A, ANKZF1, SOX12, MRPL3, CCNI, TFPT, PRPF31, MIA2, SETD1A, ZNF565, ZNF146, HAUS5, SIRT1, UBIAD1, POC1A, GTF2A1, MTR, ATPAF1, ENDOV, PCMT1, GTF2H3, EIF2B1, RNF32,
ZNF304, SPAG8, ELL, ZDHHC5, ZFYVE1, PPIL2, SPATA33, SNRPE, RNF34, WASHC2A, SYT7, APRT, OXSR1, PPIL4, CCNL1, CRCP, CAT, DYNLT2, ERMARD, DPYSL2, FBXO22, PTPN4, HAPSTR1, TNFAIP1, SLC30A6,
IFT20, VCPIP1, C8orf44-SGK3, WWP1, PPIL3, NIF3L1, FAAP20, TMEM116, ERP29, VCPKMT, RTEL1, ZNF549, CHMP3, TXNL1, NR4A1, PRKAG1, INTS10, PUS10, PEX13, JOSD1, ATXN3, RPP40, TRIM36, LAMTOR1, VARS1,
FASTKD4, METTL2A, ANAPC11, ALYREF, GTF3C5, XPO1, SLC35A3, AGK, EXD2, DYNLT1, COA6, RPL35, ARPC5L, NME7, BLZF1, RAB5A, EFHB, RNF38, BLOC1S5, SRP19, KDM3A, CACTIN, ANKRD36C, UBA1, FRMD6
